Organism: Homo sapiens
Source: TransmiR v3, ChIP-seq

Level 1: binding at a predicted promoter (16):
- hsa-mir-6752
- hsa-mir-4793
- hsa-mir-1302-10
- hsa-mir-4728
- hsa-mir-26a-1
- hsa-mir-340
- hsa-mir-4503
- hsa-mir-6728
- hsa-mir-6835
- hsa-mir-4441
- hsa-mir-12136
- hsa-mir-2467
- hsa-mir-4485
- hsa-mir-4440
- hsa-mir-153-1
- hsa-mir-7-3

Level 2: binding at a promoter supported by high-throughput data (15):
hsa-mir-2909, hsa-mir-3121, hsa-mir-3163, hsa-mir-3680-1, hsa-mir-4774, hsa-mir-499a, hsa-mir-5000, hsa-mir-5001, hsa-mir-548d-1, hsa-mir-6070, hsa-mir-6514, hsa-mir-6859-3, hsa-mir-6866, hsa-mir-762, hsa-mir-877

Transcription factor: ZNF816 (zinc finger protein 816)
